ZBTB14
Homo sapiens, miEAA, miRTarBase mature

microRNAs (3):
- hsa-miR-378a-3p
- hsa-miR-215-5p
- hsa-miR-192-5p
